# dipeptidyl-peptidase activity

Organism: Drosophila melanogaster
Source: Gene Ontology annotations
Aspect: molecular function
Evidence codes: IBA biological aspect of ancestor; IDA direct assay; IEA electronic annotation; IMP mutant phenotype

Catalysis of the hydrolysis of N-terminal dipeptides from a polypeptide chain.

Genes annotated directly (9):
- DppIII (Dipeptidyl aminopeptidase III): enables, IDA PMID:12846841; IEA; IBA
- CG11034 (uncharacterized protein): enables, IDA PMID:17119608; IBA
- CG3744 (uncharacterized protein): enables, IBA
- Dpp10 (Dipeptidyl peptidase 10): enables, IDA PMID:27198182; IMP PMID:27198182; IBA
- CG5355 (uncharacterized protein): enables, IEA
- ome (omega): enables, IDA PMID:17119608; IBA
- CG5618 (uncharacterized protein): enables, IEA
- CG2528 (uncharacterized protein): enables, IEA
- CG17684 (uncharacterized protein): enables, IBA

Shown not to apply (1):
- CG45002 (uncharacterized protein): enables, IBA

Identifier: GO:0008239
Parent terms: is a exopeptidase activity
